Relations of Homo sapiens LMOD1 in curated interaction databases, through Pathway Commons

LMOD1 interacts with ACTB (HPRD) [PMID 11350761]; CALD1 (BioGRID) [PMID 35271311]; NPM1 (IntAct/BioGRID) [PMID 30021884]; NR3C1 (BioGRID) [PMID 31182584]; PRKD2 (BioGRID) [PMID 30652415]; RARA (BioGRID) [PMID 30021884]; THRAP3 (IntAct/BioGRID) [PMID 30021884]; TP53 (BioGRID) [PMID 32807901].